M16.43 Gene transcription
Homo sapiens, BloodGen3 blood transcription modules

Module aggregate: A4
Method: co-expression across 16 blood transcriptome conditions

Genes (48):
- SPPL2B (signal peptide peptidase like 2B)
- JOSD2 (Josephin domain containing 2)
- LDLRAD4 (low density lipoprotein receptor class A domain containing 4)
- JMJD4 (jumonji domain containing 4)
- CIDECP1 (CIDEC pseudogene 1)
- SPNS3 (SPNS lysolipid transporter 3, sphingosine-1-phosphate (putative))
- TSPAN4 (tetraspanin 4)
- SEMA4G (semaphorin 4G)
- FDX1 (ferredoxin 1)
- SYVN1 (synoviolin 1)
- LOC440313 (protein enabled homolog)
- CA11 (carbonic anhydrase 11 (inactive))
- LOC440895 (two pore channel 3 pseudogene)
- ENG (endoglin)
- ICE2 (interactor of little elongation complex ELL subunit 2)
- DYRK1B (dual specificity tyrosine phosphorylation regulated kinase 1B)
- RPL36A (ribosomal protein L36a)
- ITPKC (inositol-trisphosphate 3-kinase C)
- DGCR6 (DiGeorge syndrome critical region gene 6)
- FOLR2 (folate receptor beta)
- CLDN9 (claudin 9)
- ATN1 (atrophin 1)
- MOGS (mannosyl-oligosaccharide glucosidase)
- RNF135 (ring finger protein 135)
- CD22 (CD22 molecule)
- LOC642250
- PTPN9 (protein tyrosine phosphatase non-receptor type 9)
- ATRN (attractin)
- GSTM4 (glutathione S-transferase mu 4)
- RPS6KA3 (ribosomal protein S6 kinase A3)
- DPP3 (dipeptidyl peptidase 3)
- RIN1 (Ras and Rab interactor 1)
- MTCL2 (microtubule crosslinking factor 2)
- F11R (F11 receptor)
- PTPN23 (protein tyrosine phosphatase non-receptor type 23)
- S100A2 (S100 calcium binding protein A2)
- GSTM1 (glutathione S-transferase mu 1)
- LOC729486
- RHEX (regulator of hemoglobinization and erythroid cell expansion)
- IFT46 (intraflagellar transport 46)
- AP1S1 (adaptor related protein complex 1 subunit sigma 1)
- PRR7 (proline rich 7, synaptic)
- PLBD2 (phospholipase B domain containing 2)
- MRPL2 (mitochondrial ribosomal protein L2)
- RPS6KA2 (ribosomal protein S6 kinase A2)
- ZNF517 (zinc finger protein 517)
- LGMN (legumain)
- LOC644852
